Therapeutic Target Database, successful target

Drugs by highest clinical status
Approved: Estramustine (binder)


Target: Estramustine binding protein (EMBP)
